GO term: nerve growth factor binding
Species: Sus scrofa
Database: Gene Ontology annotations
Description: Binding to nerve growth factor (NGF).
Identifier: GO:0048406
Synonyms: beta-nerve growth factor binding; NGF binding
Parent terms: is a neurotrophin binding
Aspect: molecular function
Evidence codes: IBA biological aspect of ancestor; IEA electronic annotation

Genes annotated directly (5):
- A0A4X1T5V1: enables, IBA
- FURIN (furin, paired basic amino acid cleaving enzyme): enables, IEA
- NGFR (nerve growth factor receptor): enables, IBA; IEA
- NTRK1 (neurotrophic receptor tyrosine kinase 1): enables, IEA
- PCSK6 (proprotein convertase subtilisin/kexin type 6): enables, IEA
